RNA polymerase III general transcription initiation factor binding
Sus scrofa, Gene Ontology annotations

Binding to an RNA polymerase III transcription factor, a protein required to initiate or regulate transcription by RNA polymerase III.

Identifier: GO:0001025
Parent terms: is a general transcription initiation factor binding
Child terms with annotated genes: TFIIIC-class transcription factor complex binding (1)
Aspect: molecular function
Evidence codes: IEA electronic annotation

Genes annotated directly (1):
- ZBTB43 (zinc finger and BTB domain containing 43): enables, IEA

Further genes annotated to more specific terms (1):
MTOR
